Organism: Rattus norvegicus
Source: Rat Genome Database disease ontology annotations
Evidence codes: ISO sequence orthology

Genes annotated directly (1):
- Armc5 (armadillo repeat containing 5): ISO from OMIM; ISO from ClinVar PMID:24283224

Disease: ACTH-independent macronodular adrenal hyperplasia 2
An ACTH-independent macronodular adrenal hyperplasia that has material basis in a combination of autosomal dominant and second hit somatic mutation in the ARMC5 gene on chromosome 16p11.2.
Identifier: DOID:0111624
Synonyms: AIMAH2; macronodular adrenal hyperplasia 2; primary macronodular adrenal hyperplasia
Parent terms: is a ACTH-independent macronodular adrenal hyperplasia; is a Cushing Syndrome
